Organism: Homo sapiens
Source: miEAA, GO Annotations indirect mature

microRNAs (8):
hsa-miR-320b hsa-miR-27b-3p hsa-miR-484 hsa-miR-30e-5p hsa-miR-1-3p hsa-miR-125b-5p hsa-miR-17-5p hsa-miR-615-3p

microRNA set: regulation of histone H3-K9 methylation (GO:0051570)
